Organism: Mus musculus
Source: Rat Genome Database disease ontology annotations
Evidence codes: IDA direct assay; IEP expression pattern; IGI genetic interaction; IMP mutant phenotype; ISO sequence orthology

Genes annotated directly (34):
- Il1rn (interleukin 1 receptor antagonist): susceptibility, ISO PMID:20626741
- Plat (plasminogen activator, tissue): ISO PMID:2129164
- Dock8 (dedicator of cytokinesis 8): ISO from ClinVar PMID:25741868
- Fcgr3 (Fc receptor, IgG, low affinity III): IMP PMID:20699442 | susceptibility, ISO PMID:22123287 | treatment, ISO PMID:21131591
- Il2 (interleukin 2): susceptibility, ISO PMID:20626741
- Ptpn22 (protein tyrosine phosphatase, non-receptor type 22 (lymphoid)): ISO PMID:21597364
- Mir409 (microRNA 409): treatment, ISO PMID:23360331
- Alb (albumin): ISO PMID:6683982
- Fcgr4 (Fc receptor, IgG, low affinity IV): ISO PMID:11380443 | susceptibility, ISO PMID:22123287 | treatment, IGI PMID:15479722; ISO PMID:23484707
- Il1a (interleukin 1 alpha): ISO PMID:21591983
- Ap3b1 (adaptor-related protein complex 3, beta 1 subunit): ISO from ClinVar PMID:25741868
- Fas (Fas cell surface death receptor): ISO PMID:10776692
- Cd40lg (CD40 ligand): IEP PMID:22537155; ISO PMID:16188945; ISO PMID:17654056 | treatment, ISO PMID:18341638
- Gp1ba (glycoprotein 1b, alpha polypeptide): IMP PMID:16861348
- H2-Ab1 (histocompatibility 2, class II antigen A, beta 1): treatment, ISO PMID:10435723
- Cd86 (CD86 antigen): ISO PMID:19379594 | treatment, ISO PMID:20581660
- Fcgr2b (Fc receptor, IgG, low affinity IIb): ISO PMID:19549396 | disease progression, ISO PMID:15566359 | treatment, IDA PMID:22257295; IMP PMID:21045192; ISO PMID:21131591
- Cd40 (CD40 antigen): ISO PMID:17654056
- Nfkb1 (nuclear factor of kappa light polypeptide gene enhancer in B cells 1, p105): ISO from ClinVar PMID:25741868
- Socs1 (suppressor of cytokine signaling 1): ISO from ClinVar PMID:25741868
- Adamts13 (ADAM metallopeptidase with thrombospondin type 1 motif 13): ISO from CTD PMID:19260037
- Mir130a (microRNA 130a): ISO PMID:24801815
- Il4 (interleukin 4): disease progression, ISO PMID:25051072
- Cd36 (CD36 molecule): ISO from ClinVar PMID:16493488
- Il18 (interleukin 18): ISO PMID:24801815
- Tnfrsf13b (tumor necrosis factor receptor superfamily, member 13b): ISO from ClinVar PMID:16007086
- Il10 (interleukin 10): disease progression, ISO PMID:22677268; ISO PMID:25051072
- Dnmt3a (DNA methyltransferase 3A): ISO PMID:18683034
- Ikzf1 (IKAROS family zinc finger 1): ISO from ClinVar PMID:25741868
- H2-Eb1 (histocompatibility 2, class II antigen E beta): treatment, ISO PMID:10435723
- Itgb3 (integrin beta 3): IMP PMID:24258817; ISO PMID:10936026
- Lrba (LPS-responsive beige-like anchor): ISO from ClinVar PMID:25741868
- Dnmt3b (DNA methyltransferase 3B): ISO PMID:18683034 | susceptibility, ISO PMID:23000068
- Tgfb1 (transforming growth factor, beta 1): ISO PMID:24763013; ISO PMID:24801815 | disease progression, ISO PMID:11886393

Shown not to apply (2):
- Ptpn22 : no association, ISO PMID:27309885
- Fcgr3 : no association, ISO PMID:23249566

Disease: autoimmune thrombocytopenic purpura
A primary thrombocytopenia that involves relatively few platelets in blood as a result of autoantibodies.
Identifier: DOID:8924
Synonyms: AITP; Autoimmune Thrombocytopenia; autoimmune thrombocytopenias; autoimmune thrombocytopenic purpuras; idiopathic thrombocytopenic purpura; Idiopathic Thrombocytopenic Purpuras
Parent terms: is a primary thrombocytopenia; is a Thrombocytopenic Purpura
